periventricular nodular heterotopia
Rattus norvegicus, Alliance of Genome Resources disease annotations

A congenital nervous system abnormality characterized by non proper migration of neurons during the early development of the fetal brain.

Identifier: DOID:0050454
Synonyms: bilateral periventricular nodular heterotopia; BPNH; familial nodular heterotopia; familial nodular heterotopias; NHBP; Periventricular Heterotopia
Parent terms: is a congenital nervous system abnormality; is a Malformations of Cortical Development, Group II
Child terms with annotated genes: periventricular nodular heterotopia 8 (1); periventricular nodular heterotopia 9 (1); periventricular nodular heterotopia 6 (1); periventricular nodular heterotopia 7 (1)
Evidence codes: IEA electronic annotation; IMP mutant phenotype

Associated genes (2):
- Arfgef2 (ARF guanine nucleotide exchange factor 2): implicated via orthology, IEA based on ARFGEF2 (Hsa)
- Flna (filamin A): implicated via orthology, IEA based on FLNA (Hsa), Flna (Mmu) | implicated, IMP PMID:22076441

Further genes annotated to more specific terms (4):
Arf1, Nedd4l, Map1b, Ermard
